hsa05120 Epithelial cell signaling in Helicobacter pylori infection
Homo sapiens, miEAA, miRWalk Pathways mature

microRNAs (128):
- hsa-let-7a-5p
- hsa-let-7b-5p
- hsa-let-7c-3p
- hsa-miR-1-3p
- hsa-miR-101-3p
- hsa-miR-106b-5p
- hsa-miR-10a-5p
- hsa-miR-1180-3p
- hsa-miR-122-5p
- hsa-miR-1226-5p
- hsa-miR-124-3p
- hsa-miR-125a-3p
- hsa-miR-125a-5p
- hsa-miR-125b-5p
- hsa-miR-128-3p
- hsa-miR-1303
- hsa-miR-130a-3p
- hsa-miR-130b-3p
- hsa-miR-130b-5p
- hsa-miR-132-3p
- hsa-miR-133a-3p
- hsa-miR-133b
- hsa-miR-137-3p
- hsa-miR-138-5p
- hsa-miR-140-3p
- hsa-miR-140-5p
- hsa-miR-141-3p
- hsa-miR-142-3p
- hsa-miR-145-5p
- hsa-miR-146a-5p
- hsa-miR-146b-5p
- hsa-miR-149-5p
- hsa-miR-151a-3p
- hsa-miR-155-5p
- hsa-miR-15a-5p
- hsa-miR-15b-5p
- hsa-miR-16-5p
- hsa-miR-17-5p
- hsa-miR-181a-5p
- hsa-miR-183-5p
- hsa-miR-185-5p
- hsa-miR-18a-3p
- hsa-miR-1914-3p
- hsa-miR-192-5p
- hsa-miR-193b-3p
- hsa-miR-194-5p
- hsa-miR-195-5p
- hsa-miR-196a-5p
- hsa-miR-199a-3p
- hsa-miR-199a-5p
- hsa-miR-19b-3p
- hsa-miR-200a-3p
- hsa-miR-200c-3p
- hsa-miR-204-5p
- hsa-miR-205-5p
- hsa-miR-206
- hsa-miR-20a-5p
- hsa-miR-21-5p
- hsa-miR-210-3p
- hsa-miR-212-3p
- hsa-miR-214-3p
- hsa-miR-215-5p
- hsa-miR-216a-5p
- hsa-miR-218-5p
- hsa-miR-221-3p
- hsa-miR-222-3p
- hsa-miR-223-3p
- hsa-miR-224-5p
- hsa-miR-23a-3p
- hsa-miR-23b-3p
- hsa-miR-24-3p
- hsa-miR-25-3p
- hsa-miR-26b-5p
- hsa-miR-27a-3p
- hsa-miR-27b-3p
- hsa-miR-29a-3p
- hsa-miR-29b-3p
- hsa-miR-29c-3p
- hsa-miR-301b-3p
- hsa-miR-30a-5p
- hsa-miR-30c-5p
- hsa-miR-30d-5p
- hsa-miR-30e-3p
- hsa-miR-30e-5p
- hsa-miR-31-5p
- hsa-miR-3200-3p
- hsa-miR-320a-3p
- hsa-miR-324-3p
- hsa-miR-324-5p
- hsa-miR-330-3p
- hsa-miR-335-5p
- hsa-miR-33a-5p
- hsa-miR-340-5p
- hsa-miR-342-3p
- hsa-miR-34a-5p
- hsa-miR-34b-3p
- hsa-miR-34b-5p
- hsa-miR-34c-5p
- hsa-miR-361-5p
- hsa-miR-373-3p
- hsa-miR-374b-5p
- hsa-miR-375-3p
- hsa-miR-377-3p
- hsa-miR-421
- hsa-miR-423-3p
- hsa-miR-423-5p
- hsa-miR-449a
- hsa-miR-449b-5p
- hsa-miR-455-3p
- hsa-miR-484
- hsa-miR-489-3p
- hsa-miR-503-5p
- hsa-miR-542-5p
- hsa-miR-562
- hsa-miR-608
- hsa-miR-615-3p
- hsa-miR-652-3p
- hsa-miR-7-5p
- hsa-miR-744-3p
- hsa-miR-769-3p
- hsa-miR-877-3p
- hsa-miR-877-5p
- hsa-miR-9-5p
- hsa-miR-92a-3p
- hsa-miR-93-3p
- hsa-miR-93-5p
- hsa-miR-96-5p
- hsa-miR-98-5p
